somite 8
Danio rerio, ZFIN single-gene phenotypes, by affected structure or process

Undifferentiated mesodermal component of early trunk segment 8 or metamere, derived from paraxial mesoderm; forms the myotome, sclerotome and perhaps dermatome.

Identifier: ZFA:0000858
Parent terms: is a somite
Aspect: zebrafish anatomy

Genes whose perturbation gives this phenotype (3):
- dlc (deltaC): (somite border amorphous) dlc<tm98/tm98> ZDB-PUB-120702-50
- supt6h (SPT6 homolog, histone chaperone and transcription elongation factor): (aplastic) supt6h<sbu2/sbu2> ZDB-PUB-070629-6
- tpcn1 (two pore segment channel 1): (vertical myoseptum spatial pattern) AB + MO2-tpcn1 + MO4-tp53 ZDB-PUB-220409-10; (vertical myoseptum spatial pattern) AB + MO1-tpcn1 + MO4-tp53 ZDB-PUB-220409-10; (vertical myoseptum spatial pattern) tpcn1<dhkz101/dhkz101> ZDB-PUB-220409-10
